# TXLNB

Organism: Homo sapiens
Source: Enrichr library BioPlex 2017
Set type: proteins that physically interact with the named protein or belong to its complex
Resource: http://bioplex.hms.harvard.edu/

Genes (13):
DTNBP1 TBK1 CEP63 LAMC1 ATG7 MED4 CEP135 CALCOCO1 TXLNA KIF18B SPDL1 C1orf122 TXLNG
